Organism: Homo sapiens
Source: Probes & Drugs

Targets (4):
- OPRD1 (opioid receptor delta 1): cellular pActivity 5.79
- OPRK1 (opioid receptor kappa 1): cellular pActivity 7.28
- OPRL1 (opioid related nociceptin receptor 1): cellular pActivity 8.64
- OPRM1 (opioid receptor mu 1): cellular pActivity 7.54

Compound: PD091259
